Organism: Homo sapiens
Source: Rat Genome Database Pathway Ontology annotations
Evidence codes: EXP inferred from experiment

Genes annotated directly: EXP from SMPDB (11):
ATP4A ATP4B CA1 CCKBR CHRM3 CLIC2 GAST HRH2 SLC26A3 SST SSTR4

Pathway: cimetidine pharmacodynamics pathway
The pathway of cimetidine-target interaction and of the biochemical or physiological responses to drug. The drug is a histamine H2 receptor antagonist used for the treatment of various acid disorders. Genetic variations can cause differences in the response of the organism to the drug.
Identifier: PW:0002112
Parent terms: is a cimetidine drug pathway
